GO term: regulation of intraciliary retrograde transport
Species: Rattus norvegicus
Database: Gene Ontology annotations
Description: Any process that modulates the frequency, rate or extent of intraciliary retrograde transport.
Identifier: GO:1905799
Synonyms: regulation of intraflagellar retrograde transport
Parent terms: is a regulation of intracellular transport; is a regulation of microtubule-based movement
Regulates: regulates intraciliary retrograde transport
Child terms with annotated genes: positive regulation of intraciliary retrograde transport (1)
Aspect: biological process
Evidence codes: IEA electronic annotation; ISO sequence orthology

Genes annotated directly (2):
- Ttc21b (tetratricopeptide repeat domain 21B): involved in, IEA; ISO
- Dynlt2b (dynein light chain Tctex-type 2B): involved in, ISO

Further genes annotated to more specific terms (1):
Grk2
